Organism: Saccharomyces cerevisiae S288C
Source: Gene Ontology annotations
Aspect: biological process
Evidence codes: IGI genetic interaction; IMP mutant phenotype

Genes annotated directly (2):
- PRR2 (serine/threonine protein kinase PRR2): involved in, IGI with STE12 PMID:11337509; IGI with STE11 PMID:11337509; IMP PMID:11337509
- PRR1 (serine/threonine protein kinase PRR1): involved in, IGI with STE12 PMID:11337509; IGI with STE11 PMID:11337509; IMP PMID:11337509

GO term: negative regulation of conjugation with cellular fusion
Any process that decreases the rate or frequency of conjugation with cellular fusion.
Identifier: GO:0031138
Synonyms: down regulation of conjugation with cellular fusion; down-regulation of conjugation with cellular fusion; downregulation of conjugation with cellular fusion
Parent terms: is a regulation of conjugation with cellular fusion; is a negative regulation of reproductive process
Regulates: negatively regulates conjugation with cellular fusion
